Compounds and their targets, DrugCentral
Organism: Cricetulus griseus

brimonidine: Alpha-1B adrenergic receptor (G3HDX1; pEC50 6.03; gpcr)
clonidine: Alpha-1B adrenergic receptor (G3HDX1; pEC50 7.08; gpcr)
dexmedetomidine: Alpha-1B adrenergic receptor (G3HDX1; pEC50 6.44; gpcr)
phenylephrine: Alpha-1B adrenergic receptor (G3HDX1; pEC50 8; gpcr)
tizanidine: Alpha-1B adrenergic receptor (G3HDX1; pEC50 6.49; gpcr)
